Paneth cell, Colon
Mus musculus, CellMarker 2.0

Cell Ontology: CL:0000681
Papers: Microscopic examination of spatial transcriptomeusing Seq-Scope. Cell 2021 (PMID 34115981)
Tissue: Colon
Condition: normal

Marker genes (1):
- Mptx1 (mucosal pentraxin 1): experiment (PMID 34115981)
